Organism: Homo sapiens
Source: ChEA3 tissue library, pancreas
Content: genes co-expressed with the factor in samples of this tissue

Co-expressed genes (300):
DRC5 MEGF11 TIMM23B OPRM1 DCAF16 ATP6V0A2 ZNF555 PLCD4 SMG1P3 TIGD1 CYP8B1 ZNF549 RPP14 CCT6B PRDM7 ZNF519 TPM3P9 ZNF451 UTS2B ZNF788P ANKLE1 DIS3 RPS6KL1 RP11-216M21.1 RP11-157L3.11
OLA1P3 DNM1P51 ZNF483 CTCFL RP11-646I6.3 HTRA4 RP5-1063M23.3 RGPD8 MDM4 SRARP UGGT2 ACSM2A SIAH1 RP11-104H15.12 LINC00680 PDE6A ZC3H11D ESR2 CSPG4P12 ZNF773 LECT2 REDIC1 STK33 DDHD1 TOGARAM2
B4GALNT2 AL023806.1 RP11-226E21.4 XKR4 KHDC1 AVL9 CYSLTR1 ZNG1F CHP2 SMG1P7 WDPCP CSPG4P11 LINC02898 RP11-452D2.2 ZNF426 POFUT3 ALDH8A1 RP1L1 RP11-455G16.1 KLHL11 ZNF460 C2CD3 PDE12 ZNF8 ZNF774
ZNF19 ZNF675 ALMS1 SMG1P1 FAM241A PARP15 RP11-153M7.3 ACBD7 CCDC27 PTBP2 GOLGA8R LTO1 WHAMMP2 ZNF557 IRAK1BP1 KCNN2 CHRM5 DNAAF4 TRMT44 L2HGDH KATNAL2 GNRHR2 TTC34 SULT1C5P ANKRD20A19P
IL13 RP11-74M13.4 GOLGA6L22 CCDC30 NUTM2D ZNF543 NUTM2B POTEI KCNV1 TRPM6 ZC3H14 USP49 LRRC37B DNAL1 RGR IGFL4 RP1-274L7.4 SPATA31G1 ACSM2B KIAA2012 HELB SHC4 WTIP COL20A1 USP17L7
TOR1AIP2 RP11-428P16.2 CFAP92 RP11-307A17.2 ZNF431 C4BPB PCDHA4 SFTPB DDX19A ZNF554 ZNF639 KCNE1 DYNAP CFAP69 POLR1HASP AKR1B15 KIR3DX1 TULP4 RP5-1000K24.2 KCNB1 STRC HYDIN PATE4 APOL4 TPH2
GALR1 FBXO24 SLC4A5 ERVW-1 PARGP1 SLC1A6 PLEKHD1 ZNF200 C20orf173 EPS15P1 DNM1P46 ZNF655 AC073333.1 LINC00933 SPATA6L GTF2IP7 BCRP3 MED9 RP11-551L14.4 SBF1P1 SLC30A3 SIGLEC8 ACSBG1 RP11-9J18.1 SLC14A2
MGAT4C ARHGAP28 MPP4 USP6 TEX9 NRSN1 RP11-169L17.3 GOLGA2P11 CDH8 GOLGA6L4 SLC2A5 CCDC125 RDH16 CHRNA7 PER2 ZNF670-ZNF695 CYB5R4 ADGRD2 FYB2 GOLGA2P5 RP11-10O17.1 ZNF776 ADH4 ZNF493 ALG11
CYP4F8 HLA-L ZNF746 ASB3 MCF2L2 MUC7 NOS2P3 NCBP3 EFCAB12 ELF2 ABCC11 GPATCH2L CLN8 XKR5 MTO1 ATXN3 MYOM3 ZNF529 ZNF562 TMEM231 POMK KLRD1 GADL1 MORC4 ZNF470
NXNL2 DELEC1 AKAP6 AC008072.1 WHAMMP3 NEK10 ZBTB37 SIRPB1 KIF6 ACADSB LPO CRYBB2P1 ABCA9 SHPRH CSPG4P10 CPN2 ZNF442 MTARC1 ALOX12P2 RBM28 ARHGAP5 TPCN2 ABCA6 INO80C RNFT2
SLC27A5 HNRNPA1P54 ZNF225 AMD1P4 TPTE2P2 KYNU CDKL5 CCL16 ZNF445 FPGT-TNNI3K FEM1A RP11-638I8.1 ORC4 FAM186A TAF1L FGF13 CCNL1 ULK4 SYNPO2L GYG2P1 CAPS2 ADGRD1 DRC11L KLF8 GINS3
KLHL33 PPIP5K2 FAM47E DNAH11 NEGR1 NPHP1 CYB5R5 RD3 CICP11 MAPKAPK5 SMAD2 NTRK3 ZNF587B OR7E94P GRM6 GLIPR1L2 FAM27E3 RP11-12A20.7 PRDM11 KANSL1L CECR7 ACOT11 TMEM45A MYO15A BIRC6

Transcription factor: ZSCAN25 (zinc finger and SCAN domain containing 25)
